microRNA set: TCP11
Species: Homo sapiens
Database: miEAA, miRTarBase mature

microRNAs (1):
- hsa-miR-122-5p
